PSMA3 (Homo sapiens): relations recorded in MSigDB transcription factor motif sets

PSMA3 has its expression controlled by IRF1; IRF2; IRF7; IRF8; JUN; NFE2; NFE2L2; STAT1; STAT2.